# abnormal neutrophil differentiation

Organism: Mus musculus
Source: Mouse Genome Informatics, Mammalian Phenotype annotations of single-gene genotypes

atypical production of or inability to produce the granular leukocytes that have a three- to five-lobed nucleus and a cytoplasm that contains inconspicuous granules stainable by neutral dyes

Genes whose perturbation gives this phenotype (9):
- Mecom (MDS1 and EVI1 complex locus): Mecom<Jbo>/Mecom<+> PMID:17029558
- Mir223 (microRNA 223): Mir223<tm1Fcam>/Mir223<tm1Fcam> PMID:18278031
- Cebpe (CCAAT/enhancer binding protein epsilon): Cebpe<tm1Kgx>/Cebpe<tm1Kgx> PMID:9371821
- Spi1 (Spi-1 proto-oncogene): Spi1<tm1Ram>/Spi1<tm1Ram> PMID:8896458
- Csf3r (colony stimulating factor 3 receptor): Csf3r<tm1Eur>/Csf3r<tm1Eur> PMID:9639496
- Lbr (lamin B receptor): Lbr<ic-J>/Lbr<ic-J> PMID:17403717
- Kmt2e (lysine (K)-specific methyltransferase 2E): Kmt2e<tm1Apa>/Kmt2e<tm1Apa> PMID:18854576
- Plscr1 (phospholipid scramblase 1): Plscr1<tm1Lex>/Plscr1<tm1Lex> PMID:12010804
- Git2 (GIT ArfGAP 2): Git2<tm1Hsb>/Git2<tm1Hsb> PMID:16715100

Identifier: MP:0002415
Synonyms: abnormal neutrophil development
Parent terms: is a abnormal myeloblast morphology/development; is a abnormal neutrophil morphology; is a abnormal granulocyte differentiation
